# Familial atrial myxoma ORPHA:615

Organism: Homo sapiens
Source: Enrichr library Orphanet Augmented 2021
Set type: genes associated with a disease
Resource: http://www.orphadata.org/

Genes (101):
- AKAP11 (A-kinase anchoring protein 11)
- APPBP2 (amyloid beta precursor protein binding protein 2)
- ARB2A (ARB2 cotranscriptional regulator A)
- ARPP19 (cAMP regulated phosphoprotein 19)
- ATE1 (arginyltransferase 1)
- ATF2 (activating transcription factor 2)
- ATP6V1A (ATPase H+ transporting V1 subunit A)
- BBS10 (Bardet-Biedl syndrome 10)
- BMPR2 (bone morphogenetic protein receptor type 2)
- BNIP3L (BCL2 interacting protein 3 like)
- CAPZA2 (capping actin protein of muscle Z-line subunit alpha 2)
- CASD1 (CAS1 domain sialic acid O acetyltransferase 1)
- CCPG1 (cell cycle progression 1)
- CDC50A (cell division cycle 50 P4-ATPase accessory subunit A)
- CDK17 (cyclin dependent kinase 17)
- CHM (CHM Rab escort protein)
- CLCN3 (Cl-/H+ antiporter 3)
- CLTC (clathrin heavy chain)
- COG6 (component of oligomeric golgi complex 6)
- CPNE3 (copine 3)
- CREBL2 (cAMP responsive element binding protein like 2)
- CSDE1 (cold shock domain containing E1)
- CSNK1A1 (casein kinase 1 alpha 1)
- DNAJB14 (DnaJ heat shock protein family (Hsp40) member B14)
- DPP8 (dipeptidyl peptidase 8)
- EDEM3 (ER degradation enhancing alpha-mannosidase like protein 3)
- EEA1 (early endosome antigen 1)
- EFR3A (EFR3 homolog A)
- EXOC5 (exocyst complex component 5)
- FBXW11 (F-box and WD repeat domain containing 11)
- FNDC3A (fibronectin type III domain containing 3A)
- GOLM2 (golgi membrane protein 2)
- GTF2A1 (general transcription factor IIA subunit 1)
- HCFC2 (host cell factor C2)
- HIPK3 (homeodomain interacting protein kinase 3)
- IL6ST (interleukin 6 cytokine family signal transducer)
- ITFG1 (integrin alpha FG-GAP repeat containing 1)
- KIAA0232 (KIAA0232)
- KIDINS220 (kinase D interacting substrate 220)
- KIF5B (kinesin family member 5B)
- KIFAP3 (kinesin associated protein 3)
- LIG4 (DNA ligase 4)
- LMBRD2 (LMBR1 domain containing 2)
- LRRC37A16P (leucine rich repeat containing 37 member A16, pseudogene)
- MAN1A2 (mannosidase alpha class 1A member 2)
- MAP2K4 (mitogen-activated protein kinase kinase 4)
- MEF2A (myocyte enhancer factor 2A)
- MIB1 (MIB E3 ubiquitin protein ligase 1)
- MTMR6 (myotubularin related protein 6)
- NBEA (neurobeachin)
- NBR1 (NBR1 autophagy cargo receptor)
- NEK7 (NIMA related kinase 7)
- NPTN (neuroplastin)
- OSBPL8 (oxysterol binding protein like 8)
- OXR1 (oxidation resistance 1)
- PCMTD1 (protein-L-isoaspartate (D-aspartate) O-methyltransferase domain containing 1)
- PIK3CA (phosphatidylinositol-4,5-bisphosphate 3-kinase catalytic subunit alpha)
- PJA2 (praja ring finger ubiquitin ligase 2)
- PPP1CB (protein phosphatase 1 catalytic subunit beta)
- PREPL (prolyl endopeptidase like)
- PRKAR1A (protein kinase cAMP-dependent type I regulatory subunit alpha)
- RAB18 (RAB18, member RAS oncogene family)
- RAB6A (RAB6A, member RAS oncogene family)
- RB1 (RB transcriptional corepressor 1)
- RC3H2 (ring finger and CCCH-type domains 2)
- RNF11 (ring finger protein 11)
- RNF14 (ring finger protein 14)
- RNF6 (ring finger protein 6)
- RRM2B (ribonucleotide reductase regulatory TP53 inducible subunit M2B)
- SAMTOR (S-adenosylmethionine sensor upstream of mTORC1)
- SCAMP1 (secretory carrier membrane protein 1)
- SCYL2 (SCY1 like pseudokinase 2)
- SECISBP2L (SECIS binding protein 2 like)
- SEL1L (SEL1L adaptor subunit of SYVN1 ubiquitin ligase)
- SEPTIN7 (septin 7)
- SERINC1 (serine incorporator 1)
- SERINC3 (serine incorporator 3)
- SHOC2 (SHOC2 leucine rich repeat scaffold protein)
- SLC25A46 (solute carrier family 25 member 46)
- SNX13 (sorting nexin 13)
- SOS2 (SOS Ras/Rho guanine nucleotide exchange factor 2)
- STAM2 (signal transducing adaptor molecule 2)
- TBCEL (tubulin folding cofactor E like)
- TMED7 (transmembrane p24 trafficking protein 7)
- TMX4 (thioredoxin related transmembrane protein 4)
- TOGARAM1 (TOG array regulator of axonemal microtubules 1)
- TRAK2 (trafficking kinesin protein 2)
- TRAPPC6B (trafficking protein particle complex subunit 6B)
- TRIM23 (tripartite motif containing 23)
- TRIP11 (thyroid hormone receptor interactor 11)
- UBL3 (ubiquitin like 3)
- UBR3 (ubiquitin protein ligase E3 component n-recognin 3)
- VPS37A (VPS37A subunit of ESCRT-I)
- VPS41 (VPS41 subunit of HOPS complex)
- WASHC4 (WASH complex subunit 4)
- WDR47 (WD repeat domain 47)
- ZBTB41 (zinc finger and BTB domain containing 41)
- ZFYVE16 (zinc finger FYVE-type containing 16)
- ZMYND11 (zinc finger MYND-type containing 11)
- ZNF148 (zinc finger protein 148)
- ZNF25 (zinc finger protein 25)
